# PMC8903835-elife-71094-supp1.xlsx-DE Genes DOWN-Genes

Organism: Homo sapiens
Source: Enrichr library Rummagene signatures
Set type: gene sets mined from supplementary tables of open-access papers
Resource: https://rummagene.com/

Labelled down (122):
ABI3, ACOD1, ACTC1, ALOX5AP, ALPK2, BAALC, C1QA, C3AR1, C5AR2, CCL2, CCL4, CCL4L1, CCL4L2, CD177, CEACAM1, CEACAM5, CEACAM6, CEACAM7, CH25H, CITED4, CSF2, CXCL10, CXCL11, CYP1A1, CYTL1,
DKK1, DNER, EMP3, ESM1, F2RL2, F2RL3, FCGR3A, FCGR3B, FCMR, FOLR2, FOLR3, FOSL1, FST, GBP1, GBP2, GBP3, GGTA1, GJB2, GPR4, HAS1, HBG1, HBG2, HSD3B1, HSD3B2, IGFBP4,
IGSF6, IL1R2, IL24, IL2RG, IL33R, IL36RN, IL3RA, ITGB3, LCN2, LILRA5, LTF, LY6K, LY86, MAP3K7CL, MCHR1, MED24, MMP10, MMP19, MMP3, MPEG1, MPZL2, MS4A4A, MS4A4E, MX1, MX2,
MYOZ2, NDRG4, NNAT, ODAPH, OLFM4, PDGFB, PLEKHG2, PMCH, PMCHL1, PMCHL2, PPBP, PRSS23, PSG1, PSG3, PSG4, PSG6, PSG7, PSG8, PSG9, PTX3, REC8, RIPOR2, S100A16, S100A8, SCAMP5,
SDCBP2, SDSL, SERPINB2, SERPINB7, SH2D2A, SH2D5, SPRR3, STC1, STEAP4, TCEAL3, TCEAL5, TCIM, TFPI2, TNFAIP6, TNFRSF11B, TNNT2, TSLP, TSPAN2, UCP2, VMP1, WNT9A, XAF1

Study: PMC8903835
